# Enhanceosome

Organism: Homo sapiens
Source: Enrichr library Jensen COMPARTMENTS
Set type: proteins located in a subcellular compartment
Resource: http://compartments.jensenlab.org/

Genes (117):
ANKRA2, ARR3, ARSL, ATOH1, CARM1, CCL5, CD53, CEBPD, CIITA, CORO1A, CREB1, CREBBP, CRX, CTNNB1, DEK, DLX5, EIF5B, EN1, EP300, ETS1, F8A2, FGF4, FOSL2, FOXP3, GADD45B,
GADD45G, GATA2, GTF2B, GTF2I, HBZ, HLA-DMB, HLA-DOA, HLA-DPB1, HLA-DRA, HMGA2, HNRNPA2B1, HOXC8, HSA-MIR-132-3P, IFIH1, IFIT1, IFNA1, IFNA17, IFNA2, IFNA4, IFNB1, IL23A, IL6, IRF1, IRF2, IRF3,
IRF4, IRF7, IRF8, JUN, KAT2A, KAT2B, LEF1, LHX2, LRRFIP1, MAF, MAFK, MAP3K4, NFAT5, NFATC2, NFIC, NFYB, NKX2-1, NLRC5, NPRL3, NR3C1, PDGFA, PGK2, PLXNA1, POU5F1, PSMC5,
PURA, PURB, RAB4B, RAB4BP, RARS1, REL, RELA, RFX1, RFX5, RFXANK, RFXAP, RORC, RPS6KA5, RUNX2, SFTPB, SH2D3A, SH2D3C, SLC26A3, SLC49A4, SLC6A12, SOCS3, SOX2, SOX6, SPI1, SRY,
SSBP3, STAT3, STAT6, TAF1, TBK1, TBP, TCF20, TCF3, TCF7, TLX1, TLX3, TNF, TRIM23, UXT, YY1, YY2, ZNF384
